# Nup35

Organism: Mus musculus
Source: miEAA, miRTarBase mature

microRNAs (2):
mmu-let-7b-5p, mmu-miR-297a-5p
